Organism: Candida albicans SC5314
Source: Gene Ontology annotations
Aspect: molecular function
Evidence codes: IEA electronic annotation; IMP mutant phenotype

Genes annotated directly (1):
- SLD1 (Sld1p): enables, IMP PMID:19047747

Genes annotated directly: enables, IEA (12):
ALK2, ALK6, CAALFM_C201230WA, CAALFM_C209860CA, CAALFM_C404360WA, CAALFM_C407040WA, CAALFM_C504180WA, CAALFM_C603600CA, CAALFM_CR00220WA, COQ6, DIT2, OFD1

Further genes annotated to more specific terms (41):
ERG25, CAALFM_C105750CA, ERG5, CAALFM_C400260WA, CAALFM_C103870CA, CAALFM_C501290CA, HMX1, SUR2, DES1, CAALFM_C202230CA, CAALFM_C704310CA, OLE1, YHB5, CAALFM_C305840WA, BNA4, CAALFM_C402690WA, SSP96, CAALFM_C201540WA, FMO1, CAALFM_C402570CA, FAD3, CAALFM_C111530CA, CAALFM_C502920WA, CAALFM_C302070CA, FAD2,
OLE2, ALK8, ERG3, YHB4, IFK2, SCS7, ERG1, CAALFM_CR08310CA, ERG251, YHB1, FMO2, CAALFM_C303570CA, CAALFM_C207290WA, CAALFM_C305640WA, ERG11, CAALFM_C207840WA

GO term: oxidoreductase activity, acting on paired donors, with incorporation or reduction of molecular oxygen
Catalysis of an oxidation-reduction (redox) reaction in which hydrogen or electrons are transferred from each of two donors, and molecular oxygen is reduced or incorporated into a donor.
Identifier: GO:0016705
Parent terms: is a oxidoreductase activity
Child terms with annotated genes: 3-demethoxyubiquinol 3-hydroxylase activity (1); 2-oxoglutarate-dependent dioxygenase activity (13); oxidoreductase activity, acting on paired donors, with incorporation or reduction of molecular oxygen, NAD(P)H as one donor, and incorporation of two atoms of oxygen into one donor (5); oxidoreductase activity, acting on paired donors, with incorporation or reduction of molecular oxygen, NAD(P)H as one donor, and incorporation of one atom of oxygen (9); oxidoreductase activity, acting on paired donors, with incorporation or reduction of molecular oxygen, reduced flavin or flavoprotein as one donor, and incorporation of one atom of oxygen (8); oxidoreductase activity, acting on paired donors, with incorporation or reduction of molecular oxygen, reduced iron-sulfur protein as one donor, and incorporation of one atom of oxygen (1); oxidoreductase activity, acting on paired donors, with incorporation or reduction of molecular oxygen, another compound as one donor, and incorporation of one atom of oxygen (4); oxidoreductase activity, acting on paired donors, with oxidation of a pair of donors resulting in the reduction of molecular oxygen to two molecules of water (9); deoxyhypusine monooxygenase activity (1); omega-3 fatty acid desaturase activity (1)
